Endothelial Cell, spinal cord
Homo sapiens, Human Reference Atlas ASCT+B tables

Located in: lumbar spinal cord white matter; lumbar spinal cord dorsal horn; lumbar spinal cord ventral horn; lumbar spinal cord lateral horn
Organ: spinal cord
References: https://doi.org/10.1016/j.neuron.2023.01.007

Gene markers (1):
CLDN5
